Organism: Homo sapiens
Source: DSigDB
Evidence: PubChem bioassay activity

Targets (3):
- DRD2 (dopamine receptor D2)
- HTR1A (5-hydroxytryptamine receptor 1A)
- DRD1 (dopamine receptor D1)

Compound: Nafadotride
